Organism: Drosophila melanogaster
Source: FlyEnrichr library GO Molecular Function 2018
Set type: genes annotated to a Gene Ontology molecular function

Genes (10):
CG31743, CG9550, Hs2st, pip, sfl, St1, St2, St3, St4, Tpst

Set: sulfotransferase activity (GO:0008146)
